Relations of Homo sapiens PPP1R12A in curated interaction databases, through Pathway Commons

PPP1R12A interacts with AARSD1 (BioGRID) [PMID 22863883]; ACTB (IntAct/BioGRID) [PMID 26496610, 34079125]; ACTN4 (BioGRID) [PMID 35271311]; ACTR2 (IntAct/BioGRID) [PMID 26496610]; ACTR3 (BioGRID) [PMID 22863883]; AHCY (IntAct/BioGRID) [PMID 28877994, 35831314]; AHCYL1 (BioGRID) [PMID 35831314]; AHR (BioGRID) [PMID 33961781]; ANKRD49 (BioGRID) [PMID 33961781]; ANKRD50 (BioGRID) [PMID 33961781]; ANLN (IntAct/BioGRID) [PMID 26496610, 31586073]; APEX1 (BioGRID) [PMID 28986522]; ARHGAP11A (BioGRID) [PMID 32203420]; ARHGAP24 (BioGRID) [PMID 36168627]; ARHGEF25 (BioGRID) [PMID 32203420]; ARPC2 (BioGRID) [PMID 22863883]; ARRB2 (IntAct/BioGRID) [PMID 17620599]; ASAH1 (BioGRID) [PMID 35831314]; ATG16L1 (BioGRID) [PMID 30196744]; ATXN10 (IntAct/BioGRID) [PMID 16498633, 32814053, 35271311]; AURKB (BioGRID) [PMID 18477460]; BAG2 (BioGRID) [PMID 33961781]; BAP1 (BioGRID) [PMID 35446349]; BBS1 (BioGRID) [PMID 33961781]; BMI1 (IntAct) [PMID 34316702].
PPP1R12A interacts with BPTF (BioGRID) [PMID 35831314]; BRF1 (BioGRID) [PMID 30413534]; BTF3 (BioGRID) [PMID 33644029]; C9orf78 (BioGRID) [PMID 35241646]; CALD1 (BioGRID) [PMID 35271311]; CALM1 (BioGRID) [PMID 35271311]; CALM2 (BioGRID) [PMID 35271311]; CALM3 (BioGRID) [PMID 35271311]; CAPRIN1 (BioGRID) [PMID 35831314]; CAPZA2 (IntAct/BioGRID) [PMID 26496610]; CAPZB (BioGRID) [PMID 35271311]; CASR (BioGRID) [PMID 19245366]; CBX3 (BioGRID) [PMID 35831314]; CCNF (BioGRID) [PMID 33729478, 36114006]; CDC14B (BioGRID) [PMID 33961781]; CDC42 (BioGRID) [PMID 35271311]; CDK1 (BioGRID) [PMID 18477460]; CDK2 (IntAct/BioGRID) [PMID 26496610]; CDK8 (IntAct/BioGRID) [PMID 26186194, 28514442, 33961781]; CDK9 (BioGRID) [PMID 26209609]; CDKN3 (BioGRID) [PMID 24704824]; CDV3 (BioGRID) [PMID 22939629]; CEP63 (IntAct) [PMID 35709258]; CES2 (BioGRID) [PMID 33961781]; CFTR (IntAct/BioGRID) [PMID 26618866, 29924966, 36012204].
PPP1R12A interacts with CHD4 (BioGRID) [PMID 35831314]; CHEK1 (BioGRID) [PMID 29262732]; CHEK2 (BioGRID) [PMID 31416392]; CHMP4B (BioGRID) [PMID 31586073]; CHMP4C (BioGRID) [PMID 31586073]; CIT (BioGRID) [PMID 31586073]; CLTCL1 (IntAct/BioGRID) [PMID 28330616]; COPS3 (BioGRID) [PMID 35831314]; COPS4 (BioGRID) [PMID 35831314]; COPS5 (IntAct/BioGRID) [PMID 18850735, 35831314]; CORO6 (BioGRID) [PMID 33961781]; CPOX (BioGRID) [PMID 35831314]; CRK (IntAct/BioGRID) [PMID 26496610]; CTBP1 (IntAct) [PMID 31041561]; CTNNB1 (BioGRID) [PMID 27684187]; CTTN (IntAct/BioGRID) [PMID 28877994, 35271311]; CUL1 (BioGRID) [PMID 22863883]; CXCL6 (BioGRID) [PMID 33961781]; DAPK3 (IntAct) [PMID 15292222]; DBN1 (IntAct/BioGRID) [PMID 26496610]; DCAF15 (BioGRID) [PMID 31452512]; DDIT3 (BioGRID) [PMID 33961781]; DDX39B (BioGRID) [PMID 27684187]; DEK (BioGRID) [PMID 35831314]; DMPK (BIND/IntAct/HPRD) [PMID 11287000, 21457715].
PPP1R12A interacts with DNAH7 (IntAct) [PMID 20360068]; DNAJA1 (BioGRID) [PMID 35831314]; DNAJA2 (BioGRID) [PMID 35831314]; DOT1L (BioGRID) [PMID 35850772]; DYNLL1 (BioGRID) [PMID 35271311]; DYRK1A (BioGRID) [PMID 30979931]; E2F1 (BIND) [PMID 12808131]; ECT2 (BioGRID) [PMID 31586073]; ELAVL1 (BioGRID) [PMID 19322201]; EMC1 (BioGRID) [PMID 27342126]; EML4 (BioGRID) [PMID 35831314]; EPB41L2 (BioGRID) [PMID 35831314]; ERH (IntAct/BioGRID) [PMID 20360068]; ERLEC1 (BioGRID) [PMID 33961781]; ESR1 (IntAct/BioGRID) [PMID 31527615]; FBP1 (BioGRID) [PMID 32041737]; FBXO25 (BioGRID) [PMID 20473970]; FGD5 (BioGRID) [PMID 33762435]; FKBP6 (IntAct/BioGRID) [PMID 26186194, 28514442, 33961781]; FLII (BioGRID) [PMID 35831314]; FLNA (IntAct/BioGRID) [PMID 26496610]; FMNL1 (BioGRID) [PMID 23182705]; FNBP1 (BioGRID) [PMID 35831314]; FOS (IntAct/BioGRID) [PMID 20195357, 25609649]; FTH1 (BioGRID) [PMID 35831314].
PPP1R12A interacts with FYN (IntAct) [PMID 17474147]; G3BP2 (BioGRID) [PMID 35831314]; GABBR1 (BioGRID) [PMID 33961781]; GAGE5 (BioGRID) [PMID 33961781]; GAPDH (BioGRID) [PMID 35831314]; GLDC (BioGRID) [PMID 34244482]; GOLGA3 (BioGRID) [PMID 35831314]; GRB2 (IntAct) [PMID 12577067]; HAP1 (BioGRID) [PMID 33961781]; HASPIN (IntAct/BioGRID) [PMID 32707033]; HDAC2 (BioGRID) [PMID 35831314]; HDAC6 (BioGRID) [PMID 35676659]; HDAC7 (BioGRID) [PMID 17369396]; HIF1AN (IntAct/DIP) [PMID 17003112]; HNRNPA3 (BioGRID) [PMID 35831314]; HNRNPC (BioGRID) [PMID 35831314]; HNRNPDL (BioGRID) [PMID 35831314]; HNRNPL (BioGRID) [PMID 28611215]; HSP90AB1 (BioGRID) [PMID 35831314]; HSP90B1 (IntAct/BioGRID) [PMID 30021884]; HSPA1A (BioGRID) [PMID 33961781, 35831314]; HSPA1B (BioGRID) [PMID 33961781, 35831314]; HSPA2 (BioGRID) [PMID 33961781]; HSPA7 (BioGRID) [PMID 33961781, 35831314]; HSPA8 (BioGRID) [PMID 27684187].
PPP1R12A interacts with IDH3G (BioGRID) [PMID 22939629]; IL11RA (IntAct) [PMID 21457715]; IL16 (BIND/BioGRID/HPRD) [PMID 12923170]; ILF3 (BioGRID) [PMID 31570000, 35831314]; ILK (HPRD) [PMID 12600888]; IMMP1L (IntAct/BioGRID) [PMID 31617661]; IMMP2L (IntAct/BioGRID) [PMID 31617661]; IQGAP1 (IntAct/BioGRID) [PMID 26496610]; ISG15 (BioGRID) [PMID 33024031]; JPH3 (BioGRID) [PMID 33961781]; JUN (IntAct) [PMID 25609649]; JUNB (IntAct/BioGRID) [PMID 28514442, 33961781]; KDM1A (BioGRID) [PMID 21115810, 35831314]; KIF14 (BioGRID) [PMID 31586073]; KIF20A (BioGRID) [PMID 31586073]; KIF23 (BioGRID) [PMID 31586073]; L1TD1 (IntAct) [PMID 25702638]; LATS1 (BioGRID) [PMID 22641346]; LRRFIP1 (BioGRID) [PMID 35831314]; LRRK2 (BioGRID) [PMID 20876399]; LUZP4 (BioGRID) [PMID 25662211]; MACF1 (BioGRID) [PMID 35831314]; MAGEF1 (BioGRID) [PMID 33961781]; MALL (BioGRID) [PMID 33961781]; MAP3K3 (IntAct) [PMID 14743216].
PPP1R12A interacts with MAPRE1 (BioGRID) [PMID 35271311]; MAPT (IntAct) [PMID 35063084]; MAX (BIND) [PMID 12808131]; MCM7 (IntAct) [PMID 23764002]; MED17 (BioGRID) [PMID 33961781]; MED23 (IntAct/BioGRID) [PMID 25281560]; METTL17 (IntAct/BioGRID) [PMID 28330616]; MILR1 (BioGRID) [PMID 33961781]; MND1 (BioGRID) [PMID 33961781]; MPRIP (IntAct/BioGRID/HPRD) [PMID 15545284, 16243315, 35831314]; MRPL42 (BioGRID) [PMID 33961781]; MRPS18C (BioGRID) [PMID 33961781]; MYC (BIND/BioGRID) [PMID 12808131, 35013218]; MYH10 (BioGRID) [PMID 35831314]; MYH9 (IntAct/BioGRID) [PMID 26496610, 35831314]; MYLK (BioGRID) [PMID 36736316]; MYO18A (IntAct/BioGRID) [PMID 26496610]; MYO19 (IntAct/BioGRID) [PMID 26496610]; MYO1C (IntAct/BioGRID) [PMID 26496610]; MYO5C (IntAct/BioGRID) [PMID 26496610]; NAA40 (BioGRID) [PMID 33916271]; NACA (BioGRID) [PMID 30948508]; NAPA (IntAct) [PMID 28877994]; NAPG (IntAct) [PMID 28877994]; NCL (BioGRID) [PMID 35831314].
PPP1R12A interacts with NEK2 (BioGRID) [PMID 29863498]; NPM1 (BioGRID) [PMID 35831314]; NRDC (BioGRID) [PMID 22863883]; NSUN2 (BioGRID) [PMID 22863883]; NTRK1 (BioGRID) [PMID 25921289]; NUAK1 (IntAct/BioGRID) [PMID 24785407, 32707033]; NUAK2 (IntAct/BioGRID) [PMID 28514442, 32707033, 33961781]; NUDCD2 (BioGRID) [PMID 32665550]; NUDT5 (BioGRID) [PMID 22863883]; NUPR1 (BioGRID) [PMID 32780723]; NUSAP1 (BioGRID) [PMID 22863883]; OSGEP (BioGRID) [PMID 22863883, 33961781]; OVOL2 (BioGRID) [PMID 35896951]; P3H1 (BioGRID) [PMID 22863883]; PACSIN2 (BioGRID) [PMID 35271311]; PAN2 (BioGRID) [PMID 23398456]; PARK7 (IntAct) [PMID 24947010]; PAXIP1 (BioGRID) [PMID 22990118]; PFDN1 (BioGRID) [PMID 22863883]; PFDN5 (BioGRID) [PMID 22863883]; PHF7 (IntAct/BioGRID) [PMID 26186194, 28514442, 33961781]; PHGDH (IntAct) [PMID 28877994]; PHKA2 (BioGRID) [PMID 33961781]; PIK3R1 (BioGRID) [PMID 26839216]; PINK1 (BioGRID) [PMID 31300519].
PPP1R12A interacts with PLCD3 (BioGRID) [PMID 33961781]; PLEKHA4 (BioGRID) [PMID 31091453]; PLEKHA7 (IntAct) [PMID 28877994]; PLK1 (BioGRID) [PMID 18477460, 31416392]; PLS3 (BioGRID) [PMID 35831314]; POC1A (BioGRID) [PMID 33961781]; PPP1CA (IntAct/BioGRID) [PMID 25593058, 29669786, 35831314]; PPP1CB (BIND/IntAct/BioGRID) [PMID 15164081, 17353931, 26496610, 27173435, 28330616, 29262732 and 1 more]; PPP1CC (BioGRID) [PMID 18477460, 30344098, 35831314]; PPP1R12B (IntAct/BioGRID) [PMID 28330616]; PPP1R12C (IntAct/BioGRID) [PMID 28330616]; PPP6R3 (BioGRID) [PMID 35831314]; PRC1 (BioGRID) [PMID 31586073]; PRKAR1A (IntAct) [PMID 20195357]; PRKG1 (BioGRID/HPRD) [PMID 10567269]; PRKN (BioGRID) [PMID 35987950]; PRPF40A (BioGRID) [PMID 35831314]; PSMA4 (BioGRID) [PMID 35831314]; PSPC1 (BioGRID) [PMID 35271311]; PTBP1 (BioGRID) [PMID 35831314]; PTGES3L-AARSD1 (BioGRID) [PMID 22863883]; PTP4A3 (BioGRID) [PMID 33961781]; PTPRJ (IntAct) [PMID 19167335]; PUS1 (BioGRID) [PMID 22863883]; RABGGTA (BioGRID) [PMID 33961781].
PPP1R12A interacts with RABL6 (BioGRID) [PMID 35831314]; RAI14 (IntAct/BioGRID) [PMID 28330616]; RAN (IntAct) [PMID 24855949]; RANBP2 (BioGRID) [PMID 35831314]; RARA (BioGRID) [PMID 35831314]; RB1CC1 (BioGRID) [PMID 35670107]; RBM25 (BioGRID) [PMID 35831314]; RCOR1 (BioGRID) [PMID 35831314]; RDX (BioGRID) [PMID 35831314]; RECQL4 (BioGRID) [PMID 29229926]; RHOA (IntAct/BioGRID/HPRD) [PMID 9354661, 15545284, 22939629, 35831314]; RIPK3 (IntAct) [PMID 14743216]; RNF138 (BioGRID) [PMID 27684187]; RNF38 (BioGRID) [PMID 35568845]; RO60 (BioGRID) [PMID 35831314]; ROCK1 (HPRD) [PMID 9354661]; ROCK2 (HPRD) [PMID 12563012]; RPA1 (BioGRID) [PMID 22863883, 24332808, 35831314]; RPA2 (BioGRID) [PMID 24332808]; RPA3 (BioGRID) [PMID 24332808]; RPGRIP1L (IntAct/BioGRID) [PMID 26638075]; RPL35A (BioGRID) [PMID 33961781]; RPN1 (IntAct/BioGRID) [PMID 28877994, 30021884]; RPN2 (BioGRID) [PMID 36168628]; RPRD1B (IntAct/BioGRID) [PMID 22863883, 28877994].
PPP1R12A interacts with RPS19 (BioGRID) [PMID 35831314]; RPS27A (BioGRID) [PMID 33961781]; RPS3A (BioGRID) [PMID 35831314]; RPSA (IntAct) [PMID 28877994]; RRBP1 (IntAct/BioGRID) [PMID 28877994, 35831314]; RSPRY1 (IntAct) [PMID 28877994]; RUVBL1 (BioGRID) [PMID 35831314]; RYBP (BioGRID) [PMID 33961781]; SAFB (IntAct) [PMID 28877994]; SDC4 (IntAct) [PMID 28877994]; SEC13 (IntAct) [PMID 28877994]; SEC23A (IntAct) [PMID 28877994]; SEC23B (IntAct) [PMID 28877994]; SEC24C (IntAct) [PMID 28877994]; SEH1L (IntAct) [PMID 28877994]; SEMA7A (IntAct) [PMID 28877994]; SEPHS1 (IntAct) [PMID 28877994]; SEPTIN2 (IntAct) [PMID 28877994]; SEPTIN7 (IntAct) [PMID 28877994]; SEPTIN9 (BioGRID) [PMID 30975701]; SERPINB2 (IntAct/BioGRID) [PMID 28514442, 33961781]; SERPINH1 (IntAct) [PMID 28877994]; SET (IntAct) [PMID 28877994]; SETD1A (IntAct) [PMID 28877994]; SETD7 (BioGRID) [PMID 21115810].
PPP1R12A interacts with SF1 (IntAct) [PMID 28877994]; SFN (IntAct/BioGRID) [PMID 36931259]; SFPQ (IntAct) [PMID 28877994]; SGF29 (IntAct) [PMID 28877994]; SGTA (IntAct) [PMID 28877994]; SH3BGRL (BioGRID) [PMID 33961781]; SH3BP5L (IntAct/BioGRID) [PMID 28514442, 33961781]; SH3GL1 (IntAct) [PMID 28877994]; SH3KBP1 (IntAct) [PMID 28877994]; SHKBP1 (IntAct) [PMID 28877994]; SIAH2 (BioGRID) [PMID 19744480]; SIK2 (BioGRID) [PMID 33947818]; SIPA1L3 (IntAct) [PMID 28877994]; SLBP (IntAct) [PMID 28877994]; SLC16A11 (IntAct) [PMID 28666119]; SLITRK2 (BioGRID) [PMID 33961781]; SMAD4 (BioGRID) [PMID 33961781]; SMARCA4 (BioGRID) [PMID 35831314]; SMARCA5 (BioGRID) [PMID 35831314]; SMARCB1 (BioGRID) [PMID 35831314]; SMARCC1 (BioGRID) [PMID 35831314]; SMARCC2 (BioGRID) [PMID 35831314]; SMN1 (IntAct) [PMID 28877994]; SMN2 (IntAct) [PMID 28877994]; SMTN (IntAct) [PMID 28877994].
PPP1R12A interacts with SNRNP70 (IntAct/BioGRID) [PMID 28877994, 35831314]; SNW1 (IntAct) [PMID 28877994]; SNX9 (IntAct) [PMID 28877994]; SORBS1 (IntAct) [PMID 28877994]; SORBS2 (IntAct) [PMID 28877994]; SOST (BioGRID) [PMID 33961781]; SOX2 (BioGRID) [PMID 21280222]; SP110 (IntAct/BioGRID) [PMID 24981860, 31753913]; SPECC1L (IntAct/BioGRID) [PMID 28330616]; SPINT1 (IntAct) [PMID 28877994]; SPOP (BioGRID) [PMID 31911863]; SPTAN1 (IntAct) [PMID 28877994]; SPTBN1 (IntAct) [PMID 28877994]; SQSTM1 (IntAct) [PMID 28877994]; SRC (IntAct) [PMID 28877994]; SRRM2 (IntAct) [PMID 28877994]; SRRT (IntAct) [PMID 28877994]; SSR1 (IntAct) [PMID 28877994]; STAU1 (BioGRID) [PMID 36232890]; STOML2 (IntAct) [PMID 28877994]; STON2 (IntAct) [PMID 28877994]; STRN3 (BioGRID) [PMID 35831314]; SYDE2 (IntAct/BioGRID) [PMID 32203420]; SYNPO (IntAct/BioGRID) [PMID 26496610]; TAF1 (BIND) [PMID 12808131].
PPP1R12A interacts with TAF15 (BioGRID) [PMID 35831314]; TAGLN (IntAct) [PMID 32774160]; THRSP (BioGRID) [PMID 33961781]; TNIP2 (BioGRID) [PMID 27609421]; TNPO3 (BioGRID) [PMID 35831314]; TOLLIP (BioGRID) [PMID 33545068]; TP53 (BioGRID) [PMID 25144556]; TPP2 (BioGRID) [PMID 22863883]; TPT1 (BioGRID) [PMID 35271311]; TRDMT1 (IntAct/BioGRID) [PMID 28330616]; TRIB2 (BioGRID) [PMID 33414446]; TRIM47 (BioGRID) [PMID 22863883]; TRIM67 (BioGRID) [PMID 36215168]; TRIOBP (IntAct/BioGRID) [PMID 28330616]; TRPM2 (IntAct/BioGRID) [PMID 28330616]; TSR1 (BioGRID) [PMID 35831314]; TTLL12 (BioGRID) [PMID 22863883]; TUBA1B (BioGRID) [PMID 35831314]; TUBA1C (BioGRID) [PMID 35831314]; TUBB4B (BioGRID) [PMID 35831314]; TULP3 (IntAct/BioGRID) [PMID 28514442, 33961781]; UACA (IntAct/BioGRID) [PMID 28330616]; UBA52 (BioGRID) [PMID 33961781]; UBA6 (BioGRID) [PMID 35831314]; UBB (BioGRID) [PMID 33961781].
PPP1R12A interacts with UBC (BioGRID) [PMID 33961781]; UBE2O (BioGRID) [PMID 36273042]; UPF1 (BioGRID) [PMID 35831314]; USP11 (BioGRID) [PMID 36490346]; USP15 (BioGRID) [PMID 35831314]; USP47 (BioGRID) [PMID 35831314]; USP7 (BioGRID) [PMID 36243803]; VAV1 (BioGRID) [PMID 32203420]; VCP (BioGRID) [PMID 35831314]; VIRMA (BioGRID) [PMID 29507755]; WDR82 (BioGRID) [PMID 35831314]; WIF1 (BioGRID) [PMID 33961781]; XPO5 (BioGRID) [PMID 22863883]; YWHAB (IntAct/BioGRID) [PMID 18094049, 36931259]; YWHAE (IntAct/BioGRID) [PMID 23472066, 36931259]; YWHAG (IntAct/BioGRID/HPRD) [PMID 15324660, 28514442, 33961781, 36931259]; YWHAH (IntAct/BioGRID) [PMID 28514442, 33961781, 36931259]; YWHAQ (IntAct/BioGRID) [PMID 36931259]; YWHAZ (IntAct/BioGRID) [PMID 18094049, 36931259]; ZBTB18 (IntAct) [PMID 35800763]; ZBTB2 (BioGRID) [PMID 33961781]; ZDHHC5 (IntAct) [PMID 31402609]; ZNF263 (IntAct/BioGRID) [PMID 28514442, 33961781]; ZRANB1 (BioGRID) [PMID 35944360].
PPP1R12A is in a complex with MPRIP (CORUM) [PMID 14506264]; RHOA (CORUM) [PMID 14506264].